Organism: Rattus norvegicus
Source: Gene Ontology annotations
Aspect: biological process
Evidence codes: ISO sequence orthology

Genes annotated directly (2):
- Mir205 (microRNA 205): acts upstream of, ISO
- Rabgef1 (RAB guanine nucleotide exchange factor 1): acts upstream of or within, ISO

Genes annotated directly: involved in, ISO (6):
- Adipoq (adiponectin, C1Q and collagen domain containing)
- Apoc1 (apolipoprotein C1)
- Apoc2 (apolipoprotein C2)
- Apoc3 (apolipoprotein C3)
- B2m (beta-2 microglobulin)
- Picalm (phosphatidylinositol binding clathrin assembly protein)

Further genes annotated to more specific terms (27):
Abca2, Ankrd13a, Ankrd13b, Ankrd13d, Anxa2, Atxn2, Dlg4, Fmr1, Lrpap1, Lrrtm1, Lrrtm2, Mir106a, Mir17, Mir185, Mir199a2, Mir27b, Mtmr2, Necab2, Neu3, Pcsk9, Rin3, Sdcbp, Sh3gl3, Syt11, Ubqln2,
Unc119, Wdr54

GO term: negative regulation of receptor-mediated endocytosis
Any process that stops, prevents, or reduces the frequency, rate or extent of receptor mediated endocytosis, the uptake of external materials by cells, utilizing receptors to ensure specificity of transport.
Identifier: GO:0048261
Synonyms: down regulation of receptor mediated endocytosis; down-regulation of receptor mediated endocytosis; downregulation of receptor mediated endocytosis; negative regulation of receptor mediated endocytosis
Parent terms: is a negative regulation of endocytosis; is a regulation of receptor-mediated endocytosis
Regulates: negatively regulates receptor-mediated endocytosis
Child terms with annotated genes: negative regulation of receptor internalization (18); negative regulation of clathrin-dependent endocytosis (5); negative regulation of receptor-mediated endocytosis involved in cholesterol transport (6)
